monomethylation
Homo sapiens, Harmonizome dataset GeneRIF Biological Term Annotations

Set type: biological term
Association: gene-biological term associations from literature-supported statements describing functions of genes
Measurement: association by literature curation

Genes (11):
- AR (androgen receptor)
- H3-4 (H3.4 histone, cluster member)
- H4C16 (H4 histone 16)
- HMGA1 (high mobility group AT-hook 1)
- KMT5A (lysine methyltransferase 5A)
- L3MBTL1 (L3MBTL histone methyl-lysine binding protein 1)
- PGR (progesterone receptor)
- RB1 (RB transcriptional corepressor 1)
- SETD7 (SET domain containing 7, histone lysine methyltransferase)
- SMYD2 (SET and MYND domain containing 2)
- TP53 (tumor protein p53)
